# Vein cell, Choroid

Organism: Homo sapiens
Source: CellMarker 2.0
Tissue: Choroid
Condition: normal

Marker genes (2):
- ACKR1 (atypical chemokine receptor 1 (Duffy blood group)): reported as DARC; experiment (PMID 31712411)
- MMRN1 (multimerin 1): experiment (PMID 31712411)

Papers: Single-cell transcriptomics of the human retinal pigment epithelium and choroid in health and macular degeneration. Proceedings of the National Academy of Sciences of the United States of America 2019 (PMID 31712411)
